Phenotype: thin myometrium
Species: Mus musculus
Database: Mouse Genome Informatics, Mammalian Phenotype annotations of single-gene genotypes
Description: reduced thickness of the smooth muscle coat of the uterus, which forms the main mass of the organ and surrounds and supports the endometrium
Identifier: MP:0008257
Synonyms: thin uterine smooth muscle; thin uterus smooth muscle
Parent terms: is a abnormal myometrium morphology

Genes whose perturbation gives this phenotype (11):
- Npr2 (natriuretic peptide receptor 2): Npr2<tm1Gar>/Npr2<tm1Gar> PMID:15572448
- Hoxa (homeobox A cluster): Hoxa<tm1.1Ssp>/Hoxa<tm1.1Ssp> PMID:23760953
- Wnt7a (WNT family member 7A): Wnt7a<tm1Amc>/Wnt7a<tm1Amc> PMID:9790192
- Cyp19a1 (cytochrome P450, family 19, subfamily a, polypeptide 1): Cyp19a1<tm1Toda>/Cyp19a1<tm1Toda> PMID:11431142
- Meox2 (mesenchyme homeobox 2): Meox2<fla>/Meox2<fla>
- Kpna1 (karyopherin subunit alpha 1): Kpna1<tm1.2Yyo>/Kpna1<tm1.2Yyo> PMID:21371262
- Pax8 (paired box 8): Pax8<tm1Pgr>/Pax8<tm1Pgr> PMID:17082261
- Npc1 (NPC intracellular cholesterol transporter 1): Npc1<m1N>/Npc1<m1N> PMID:15105438
- Fancl (Fanconi anemia, complementation group L): Fancl<gcd>/Fancl<gcd> PMID:1924340
- Tcf23 (transcription factor 23): Tcf23<em1Hoi>/Tcf23<em1Hoi> PMID:39014976
- Lhcgr (luteinizing hormone/choriogonadotropin receptor): Lhcgr<tm1Zmlei>/Lhcgr<tm1Zmlei> PMID:11145749
